GO term: importin-alpha family protein binding
Species: Mus musculus
Database: Gene Ontology annotations
Description: Binding to a member of the importin-alpha family.
Identifier: GO:0061676
Parent terms: is a protein binding
Aspect: molecular function
Evidence codes: IDA direct assay; IEA electronic annotation; IPI physical interaction; ISO sequence orthology; ISS sequence or structural similarity

Genes annotated directly (9):
- Dhx9 (DExH-box helicase 9): enables, ISS; ISO
- Kpnb1 (karyopherin subunit beta 1): enables, IPI with Kpna7 (has input Kpna7) PMID:20699224; IPI with Kpna2 (has input Kpna2) PMID:20699224
- Cdadc1 (cytidine and dCMP deaminase domain containing 1): enables, IEA; ISO
- Desi1 (desumoylating isopeptidase 1): enables, IEA; ISO
- Ei24 (etoposide induced 2.4 mRNA): enables, ISO; IEA
- Rb1 (RB transcriptional corepressor 1): enables, IEA; ISO
- Tpx2 (TPX2, microtubule-associated): enables, IDA PMID:26165940; ISS; IEA; ISO
- Golga2 (golgin A2): enables, IDA PMID:26165940; ISO
- Ran (RAN, member RAS oncogene family): enables, ISO
